Relations of Homo sapiens BTN2A2 in curated interaction databases, through Pathway Commons

BTN2A2 interacts with AQP6 (IntAct/BioGRID) [PMID 32296183]; ATP1B3 (IntAct/BioGRID) [PMID 26186194, 28514442, 33961781]; ATP1B4 (IntAct/BioGRID) [PMID 26186194, 28514442, 33961781]; BIK (IntAct/BioGRID) [PMID 32296183]; BTN2A1 (IntAct/BioGRID) [PMID 26186194, 28514442, 33961781]; C1QL4 (IntAct/BioGRID) [PMID 28514442]; C3orf52 (BioGRID) [PMID 33961781]; CASP3 (HPRD) [PMID 12107159]; CASP7 (HPRD) [PMID 12107159]; CASP8 (HPRD) [PMID 12107159]; CD1B (IntAct/BioGRID) [PMID 26186194, 28514442, 33961781]; CD53 (IntAct/BioGRID) [PMID 32296183]; CD79A (IntAct/BioGRID) [PMID 32296183]; CHRNA9 (IntAct/BioGRID) [PMID 26186194, 28514442, 33961781]; CHRNB2 (BioGRID) [PMID 33961781]; CHRND (IntAct/BioGRID) [PMID 28514442, 33961781]; CISD2 (IntAct/BioGRID) [PMID 32296183]; CNKSR1 (HPRD) [PMID 16314523]; CREB3 (IntAct/BioGRID) [PMID 21516116]; DCST1 (BioGRID) [PMID 33961781]; EBP (IntAct/BioGRID) [PMID 32296183]; ELOVL4 (IntAct/BioGRID) [PMID 32296183]; EMP1 (IntAct/BioGRID) [PMID 32296183]; ENTREP3 (IntAct/BioGRID) [PMID 26186194, 28514442]; ERGIC3 (IntAct/BioGRID) [PMID 32296183].
BTN2A2 interacts with EVI2B (IntAct/BioGRID) [PMID 32296183]; FAM209A (IntAct/BioGRID) [PMID 32296183]; FATE1 (IntAct/BioGRID) [PMID 25416956]; FFAR2 (IntAct/BioGRID) [PMID 32296183]; GJB3 (IntAct/BioGRID) [PMID 32296183]; GPR21 (IntAct/BioGRID) [PMID 28514442, 33961781]; GPR42 (IntAct/BioGRID) [PMID 32296183]; GPRC5D (IntAct/BioGRID) [PMID 32296183]; GPX8 (IntAct/BioGRID) [PMID 32296183]; HFE (BioGRID) [PMID 33961781]; HLA-DRB1 (IntAct/BioGRID) [PMID 28514442, 33961781]; HSD3B7 (IntAct/BioGRID) [PMID 32296183]; IL17RB (IntAct/BioGRID) [PMID 28514442, 33961781]; ITM2B (IntAct/BioGRID) [PMID 26186194, 28514442, 33961781]; KCNMB3 (BioGRID) [PMID 33961781]; KIR2DL3 (IntAct/BioGRID) [PMID 32296183]; KLRC1 (BioGRID) [PMID 33961781]; LCTL (BioGRID) [PMID 33961781]; LHFPL5 (IntAct/BioGRID) [PMID 32296183]; LMNA (BioGRID) [PMID 24623722]; MARCHF4 (BioGRID) [PMID 33961781]; MINCR (IntAct) [PMID 27184079]; MPL (BioGRID) [PMID 33961781]; MPPE1 (IntAct/BioGRID) [PMID 28514442, 33961781]; MRM3 (IntAct/BioGRID) [PMID 32296183].
BTN2A2 interacts with MUC1 (IntAct/BioGRID) [PMID 32296183]; NCEH1 (IntAct/BioGRID) [PMID 28514442, 33961781]; NKAIN1 (BioGRID) [PMID 33961781]; OR10H2 (BioGRID) [PMID 33961781]; PCDHAC2 (IntAct/BioGRID) [PMID 28514442, 33961781]; PCDHB16 (IntAct/BioGRID) [PMID 28514442, 33961781]; PCDHB6 (BioGRID) [PMID 33961781]; PCDHGA5 (IntAct/BioGRID) [PMID 28514442, 33961781]; PCDHGB2 (BioGRID) [PMID 33961781]; PCDHGB4 (IntAct/BioGRID) [PMID 28514442, 33961781]; PCDHGC5 (BioGRID) [PMID 33961781]; PDCD10 (HPRD) [PMID 16189514]; PEX12 (IntAct/BioGRID) [PMID 32296183]; PSMA3 (IntAct/BioGRID) [PMID 25416956]; PTCH2 (BioGRID) [PMID 33961781]; PTCHD3 (BioGRID) [PMID 33961781]; RXFP1 (BioGRID) [PMID 33961781]; SCAP (BioGRID) [PMID 33961781]; SEC11C (IntAct/BioGRID) [PMID 32296183]; SIDT2 (BioGRID) [PMID 33961781]; SLC10A6 (IntAct/BioGRID) [PMID 32296183]; SLC14A1 (IntAct/BioGRID) [PMID 32296183]; SLC16A2 (BioGRID) [PMID 32296183]; SLC1A3 (IntAct/BioGRID) [PMID 32296183]; SLC30A4 (IntAct/BioGRID) [PMID 32296183].
BTN2A2 interacts with SLC39A2 (IntAct/BioGRID) [PMID 32296183]; SPNS3 (IntAct/BioGRID) [PMID 32296183]; ST3GAL4 (BioGRID) [PMID 26186194, 33961781]; STX1A (IntAct/BioGRID) [PMID 32296183]; SYT1 (IntAct/BioGRID) [PMID 32296183]; TAS1R2 (BioGRID) [PMID 33961781]; TMED6 (IntAct/BioGRID) [PMID 28514442, 33961781]; TMEM14B (IntAct/BioGRID) [PMID 32296183]; TMEM179B (IntAct/BioGRID) [PMID 32296183]; TMEM237 (IntAct/BioGRID) [PMID 32296183]; TMEM31 (BioGRID) [PMID 32296183]; TMEM52B (IntAct/BioGRID) [PMID 32296183]; TMX2 (IntAct/BioGRID) [PMID 32296183]; TNFRSF10A (IntAct/BioGRID) [PMID 28514442]; UGT1A5 (BioGRID) [PMID 33961781]; ZNRF4 (IntAct/BioGRID) [PMID 28514442, 33961781].